# protein import into peroxisome matrix, receptor recycling

Organism: Xenopus laevis
Source: Gene Ontology annotations
Aspect: biological process
Evidence codes: IDA direct assay; ISS sequence or structural similarity

The process in which peroxisome targeting sequence receptors dissociates from cargo proteins and are returned to the cytosol.

Genes annotated directly (2):
- pex2.L (peroxisomal biogenesis factor 2 L homeolog): acts upstream of or within, ISS
- pex5.S (peroxisomal biogenesis factor 5 S homeolog): acts upstream of or within, IDA PMID:35931083

Identifier: GO:0016562
Synonyms: peroxisome matrix protein import, receptor recycling; protein transport into peroxisome matrix, receptor recycling; receptor recycling during peroxisome matrix protein import; receptor recycling during protein import into peroxisome matrix; receptor recycling during protein transport into peroxisome matrix
Parent terms: is a receptor recycling; part of protein import into peroxisome matrix
